T-tubule organization
Rattus norvegicus, Gene Ontology annotations

A process that is carried out at the cellular level that results in the assembly, arrangement of constituent parts, or disassembly of the T-tubule. A T-tubule is an invagination of the plasma membrane of a muscle cell that extends inward from the cell surface around each myofibril.

Identifier: GO:0033292
Synonyms: T-tubule organisation; transverse tubule organization
Parent terms: is a membrane organization; part of plasma membrane organization; part of muscle cell development
Aspect: biological process
Evidence codes: IEA electronic annotation; ISO sequence orthology

Genes annotated directly (7):
- Ank2 (ankyrin 2): acts upstream of or within, ISO | involved in, ISO
- Atp2a2 (ATPase sarcoplasmic/endoplasmic reticulum Ca2+ transporting 2): acts upstream of or within, ISO
- Bin1 (bridging integrator 1): involved in, IEA; ISO
- Csrp3 (cysteine and glycine rich protein 3): acts upstream of or within, ISO
- Dysf (dysferlin): acts upstream of or within, ISO | involved in, IEA
- Myof (myoferlin): acts upstream of or within, ISO | involved in, IEA
- Sypl2 (synaptophysin-like 2): acts upstream of or within, ISO
